# Levallorphan Action Pathway

Organism: Homo sapiens
Source: SMPDB, Enrichment Map gene sets

Genes (30):
ATP1B1, SLC6A4, GRIN1, FXYD2, CACNA1A, ATP1B4, HTR1A, CACNB1, OPRM1, CHRNA4, PCSK2, CACNA2D2, SLC6A2, ATP1A1, ATP1A2, SLC6A3, DRD1, POMC, ADRA1A, ATP1B3, SCN1B, ATP1B2, GRIN2A, KCND2, SCN10A,
KCNIP2, GRIN3A, CHRNB2, ATP1A4, ATP1A3

Identifier: SMP0000683
